# neuromedin

Organism: Homo sapiens
Source: Harmonizome dataset GeneRIF Biological Term Annotations
Set type: biological term
Association: gene-biological term associations from literature-supported statements describing functions of genes
Measurement: association by literature curation

Genes (9):
- ARHGDIB (Rho GDP dissociation inhibitor beta)
- EGFR (epidermal growth factor receptor)
- GRP (gastrin releasing peptide)
- HIF1A (hypoxia inducible factor 1 subunit alpha)
- NMB (neuromedin B)
- NMBR (neuromedin B receptor)
- NMU (neuromedin U)
- TPP1 (tripeptidyl peptidase 1)
- VHL (von Hippel-Lindau tumor suppressor)
